# Highly expressed in Neutrophil

Organism: Mus musculus
Source: miEAA, Cellular miRNAome Highly expressed mature

microRNAs (8):
- mmu-miR-223-3p
- mmu-miR-143-3p
- mmu-miR-191-5p
- mmu-let-7c-5p
- mmu-miR-148a-3p
- mmu-miR-142a-5p
- mmu-miR-26a-5p
- mmu-miR-92a-3p
